# macromolecule catabolic process (GO:0009057)

Organism: Mus musculus
Source: miEAA, GO Annotations indirect mature

microRNAs (8):
mmu-miR-3059-5p, mmu-miR-3073a-5p, mmu-miR-433-3p, mmu-miR-470-5p, mmu-miR-686, mmu-miR-301b-3p, mmu-miR-324-3p, mmu-miR-124-3p
